Organism: Homo sapiens
Source: Rat Genome Database disease ontology annotations
Evidence codes: EXP inferred from experiment; IAGP association of genotype and phenotype; IDA direct assay; IEP expression pattern; ISO sequence orthology

Genes annotated directly (418):
- AARS1: IAGP from ClinVar PMID:25741868
- ABCA4: IAGP from ClinVar PMID:10413692; IAGP from ClinVar PMID:10958763
- ABCC6: IAGP from ClinVar PMID:10811882; IAGP from ClinVar PMID:11536079
- ACADM (acyl-CoA dehydrogenase medium chain): IAGP from ClinVar PMID:11346377
- ACADS: IAGP from ClinVar PMID:19800078
- ACADVL: IAGP from ClinVar PMID:14517516
- ACP5: IAGP from ClinVar PMID:28492532
- ACTA2: IAGP from ClinVar PMID:25741868
- ACTR3 (actin related protein 3): ISO PMID:24069387
- ADAM10: ISO PMID:28455102
- ADGRG1: IAGP from ClinVar PMID:25741868
- ADIPOQ: IEP PMID:20727007
- AFG2A: IAGP from ClinVar PMID:25741868
- AGO2: IAGP from ClinVar; IAGP from ClinVar PMID:25741868
- ALDH18A1: IAGP from ClinVar PMID:28492532
- ALDH5A1: IAGP from ClinVar PMID:25741868
- ALG2: IAGP from ClinVar PMID:25741868
- ALMS1: IAGP from ClinVar PMID:25741868
- AMBN (ameloblastin): IAGP from ClinVar PMID:25741868
- ANK2: IAGP from ClinVar PMID:25741868
- ANKRD11: IAGP from ClinVar PMID:25741868
- ANKZF1: IAGP from ClinVar PMID:28492532
- APC: IAGP from ClinVar PMID:25741868
- APOE: susceptibility, IAGP PMID:12231459
- APP: EXP from CTD PMID:25288670; IAGP from ClinVar; IAGP from ClinVar PMID:28985224; 2 more
- ARFGEF2: IAGP from ClinVar PMID:25741868
- ARHGEF15: IAGP from ClinVar PMID:28492532
- ARHGEF9: IAGP from ClinVar PMID:28492532
- ARID1A: IAGP from ClinVar; IAGP from ClinVar PMID:25741868
- ARID1B: IAGP from ClinVar PMID:25741868
- ARID2: IAGP from ClinVar PMID:25741868
- ARSA: IAGP from ClinVar PMID:15026521; IAGP from ClinVar PMID:25741868
- ARSL: IAGP from ClinVar PMID:17576681
- ARX: IAGP from ClinVar; IAGP from ClinVar PMID:28492532
- ASAH1: IAGP from ClinVar PMID:25741868
- ASH1L: IAGP from ClinVar; IAGP from ClinVar PMID:25741868
- ASXL3: IAGP from ClinVar; IAGP from ClinVar PMID:25741868
- ATP1A2: IAGP from ClinVar PMID:28492532
- ATP1A3 (ATPase Na+/K+ transporting subunit alpha 3): IAGP from ClinVar; IAGP from ClinVar PMID:14499619; IAGP from ClinVar PMID:18675996; 1 more
- ATP7B: IAGP from ClinVar PMID:10453196
- ATP8A2: IAGP from ClinVar PMID:25741868
- ATRX: IAGP from ClinVar PMID:25741868
- B4GALT7: IAGP from ClinVar PMID:28492532
- BACE1: ISO PMID:28455102
- BAP1: IAGP from ClinVar PMID:25741868
- BIN1: EXP from CTD PMID:30503753
- BMPR1B: IAGP from ClinVar PMID:25741868
- BMPR2: IAGP from ClinVar PMID:18321866
- BRAF: IAGP from ClinVar PMID:16439621; IAGP from ClinVar PMID:16474404; IAGP from ClinVar PMID:17704260; 1 more
- BRAT1: IAGP from ClinVar PMID:22279524; IAGP from ClinVar PMID:26467025
- BRCA2: IAGP from ClinVar PMID:12655567
- BRIP1: IAGP from ClinVar PMID:28492532
- BTD: IAGP from ClinVar PMID:10206677; IAGP from ClinVar PMID:25741868
- BUB1B: IAGP from ClinVar PMID:25741868
- C19orf12: IAGP from ClinVar PMID:21981780; IAGP from ClinVar PMID:25741868
- CACNA1A (calcium voltage-gated channel subunit alpha1 A): IAGP from ClinVar; IAGP from ClinVar PMID:16325861; IAGP from ClinVar PMID:23934111; 2 more
- CACNA1C: EXP from CTD PMID:28696432
- CACNA1H: IAGP from ClinVar PMID:15048902; IAGP from ClinVar PMID:25741868
- CAMSAP1: IAGP from ClinVar PMID:25741868
- CARS2: IAGP from ClinVar PMID:28492532
- CASK: IAGP from ClinVar; IAGP from ClinVar PMID:25741868
- CCDC78: IAGP from ClinVar PMID:28492532
- CDK5RAP2: IAGP from ClinVar PMID:27391121
- CDKL5: IAGP from ClinVar PMID:34837432
- CENPF: IAGP from ClinVar PMID:25741868
- CEP152 (centrosomal protein 152): IAGP from ClinVar PMID:18414213
- CHAT: IAGP from ClinVar PMID:28492532
- CHD2: IAGP from ClinVar; IAGP from ClinVar PMID:23708187; IAGP from ClinVar PMID:25384982; 1 more
- CHD5: IAGP from ClinVar PMID:25741868
- CHD7: IAGP from ClinVar PMID:17684005
- CHIT1: IAGP from ClinVar PMID:25741868
- CHRNB2: IAGP from ClinVar PMID:26467025
- CIC: IAGP from ClinVar; IAGP from ClinVar PMID:25741868
- CLCN4: IAGP from ClinVar; IAGP from ClinVar PMID:25741868
- CLPP: IAGP from ClinVar PMID:25741868
- CLU: EXP from CTD PMID:30503753
- CNKSR2: IAGP from ClinVar PMID:25741868
- CNTNAP2 (contactin associated protein 2): IAGP from ClinVar PMID:28492532
- COASY (Coenzyme A synthase): IAGP from ClinVar PMID:25741868
- COG8: IAGP from ClinVar PMID:25741868
- COL11A2: IAGP from ClinVar PMID:15372529
- COL12A1: IAGP from ClinVar PMID:28492532
- COL1A1 (collagen type I alpha 1 chain): IAGP from ClinVar PMID:16786509
- COL1A2: IAGP from ClinVar PMID:16786509
- COL2A1: IAGP from ClinVar PMID:17078022
- COL4A1 (collagen type IV alpha 1 chain): IAGP from ClinVar PMID:17078022
- COL6A1: IAGP from ClinVar PMID:20302629
- COL6A2: IAGP from ClinVar PMID:17886299
- COQ8A: IAGP from ClinVar PMID:22036850; IAGP from ClinVar PMID:25741868
- CORO1A: IAGP from ClinVar PMID:28492532
- CP: IAGP from ClinVar PMID:16629161
- CPT2: IAGP from ClinVar PMID:10090476
- CR1: EXP from CTD PMID:30503753
- CRADD: IAGP from ClinVar PMID:25741868
- CRAT: IAGP from ClinVar PMID:28492532
- CSF1R (colony stimulating factor 1 receptor): IAGP from ClinVar PMID:22197934
- CSGALNACT1: IAGP from ClinVar PMID:28492532
- CYP17A1: IAGP from ClinVar PMID:10720067
- DARS2: IAGP from ClinVar PMID:17384640; IAGP from ClinVar PMID:25741868
- DDX3X: IAGP from ClinVar; IAGP from ClinVar PMID:25741868
- DEPDC5: IAGP from ClinVar PMID:23542697
- DGKZ: IAGP from ClinVar PMID:28492532
- DGUOK: IAGP from ClinVar PMID:25741868
- DHCR7: IAGP from ClinVar PMID:12949967
- DHTKD1 (dehydrogenase E1 and transketolase domain containing 1): IAGP from ClinVar PMID:25741868
- DLAT: IAGP from ClinVar PMID:25741868; IAGP from ClinVar PMID:28492532
- DLG3 (discs large MAGUK scaffold protein 3): IAGP from ClinVar; IAGP from ClinVar PMID:25741868
- DMAP1: IAGP from ClinVar PMID:25741868
- DMD: IAGP from ClinVar PMID:25741868; IAGP from ClinVar PMID:28492532
- DNAH11: IAGP from ClinVar PMID:24033266
- DNAJC21: IAGP from ClinVar PMID:25741868
- DNMT1: IAGP from ClinVar PMID:28492532
- DNMT3A (DNA methyltransferase 3 alpha): IAGP from ClinVar PMID:25741868; IAGP from ClinVar PMID:28492532
- DOCK6: IAGP from ClinVar PMID:28492532
- DOCK8: IAGP from ClinVar PMID:28492532
- DPYD: IAGP from ClinVar PMID:10071185
- DRP2: IAGP from ClinVar PMID:25741868
- DSP: IAGP from ClinVar PMID:25741868
- DUOX2 (dual oxidase 2): IAGP from ClinVar PMID:25741868
- DYNC1H1: IAGP from ClinVar; IAGP from ClinVar PMID:10862709; IAGP from ClinVar PMID:22368300; 2 more
- EARS2: IAGP from ClinVar PMID:22492562
- EEF2: IAGP from ClinVar PMID:28492532
- EFTUD2: IAGP from ClinVar PMID:24470203
- EIF2AK2: IAGP from ClinVar PMID:25741868
- ELN: IAGP from ClinVar PMID:10942104; IAGP from ClinVar PMID:25741868
- EMC1: IAGP from ClinVar PMID:25741868
- ENO3 (enolase 3): IAGP from ClinVar PMID:25741868
- EP300: IAGP from ClinVar; IAGP from ClinVar PMID:25741868; IAGP from ClinVar PMID:28492532
- ERBIN: IAGP from ClinVar PMID:28492532
- ERCC2: IAGP from ClinVar PMID:11335038
- ERCC4: IAGP from ClinVar PMID:17183314; IAGP from ClinVar PMID:20221251; IAGP from ClinVar PMID:25741868
- ESR2: susceptibility, IAGP PMID:17889406
- EXT1: IAGP from ClinVar PMID:10679937
- EYA1: IAGP from ClinVar PMID:17576681
- FAT1: IAGP from ClinVar PMID:28492532
- FBN2: IAGP from ClinVar PMID:24033266; IAGP from ClinVar PMID:25741868; IAGP from ClinVar PMID:28492532
- FKRP: IAGP from ClinVar PMID:25741868
- FLNA: IAGP from ClinVar PMID:25741868
- GABRG2: IAGP from ClinVar; IAGP from ClinVar PMID:11326275
- GALNS: IAGP from ClinVar PMID:16287098
- GAMT: IAGP from ClinVar PMID:15108290
- GATAD2B: IAGP from ClinVar PMID:25741868
- GBA1: IAGP from ClinVar PMID:10079102
- GBE1 (1,4-alpha-glucan branching enzyme 1): IAGP from ClinVar PMID:25741868
- GFER: IAGP from ClinVar PMID:25741868
- GFM2: IAGP from ClinVar; IAGP from ClinVar PMID:28492532
- GGCX: IAGP from ClinVar PMID:18800149
- GHRH: treatment, IDA PMID:23689947
- GJB2: IAGP from ClinVar PMID:10204859; IAGP from ClinVar PMID:10376574
- GLB1: IAGP from ClinVar PMID:15714521; IAGP from ClinVar PMID:25741868
- GNAO1: IAGP from ClinVar PMID:17576681; IAGP from ClinVar PMID:25741868
- GNAS: IAGP from ClinVar PMID:11784876
- GNB1: IAGP from ClinVar PMID:25741868
- GPHN: IAGP from ClinVar PMID:28492532
- GRIA1: IAGP from ClinVar PMID:23033978
- GRIN1: IAGP from ClinVar PMID:27164704
- GRIN2A (glutamate ionotropic receptor NMDA type subunit 2A): IAGP from ClinVar; IAGP from ClinVar PMID:26467025
- GRM5: ameliorates, ISO PMID:34217728
- GSR: IEP PMID:18320305
- GTPBP3: IAGP from ClinVar PMID:28492532
- H1-4: IAGP from ClinVar PMID:23945933
- HARS1 (histidyl-tRNA synthetase 1): IAGP from ClinVar PMID:25741868
- HDAC8: IAGP from ClinVar PMID:25741868
- HECW2: IAGP from ClinVar PMID:23545411
- HERC2: IAGP from ClinVar PMID:25741868
- HEXA: IAGP from ClinVar PMID:10083731
- HEXB: IAGP from ClinVar PMID:28492532
- HGD: IAGP from ClinVar PMID:10594001
- HGSNAT: IAGP from ClinVar PMID:25741868
- HNRNPC: IAGP from ClinVar PMID:25741868
- HNRNPU: IAGP from ClinVar; IAGP from ClinVar PMID:25741868
- HSD17B10: IAGP from ClinVar PMID:28492532
- HSD17B4: IAGP from ClinVar PMID:24033266
- HSP90AA1: IEP PMID:23948885
- HTRA1: IAGP from ClinVar PMID:19387015; IAGP from ClinVar PMID:25741868
- IARS2: IAGP from ClinVar PMID:25741868
- IDE: treatment, ISO PMID:27102787
- IDO1: ISO PMID:24844751
- IFT74: IAGP from ClinVar PMID:25741868
- IGHMBP2: IAGP from ClinVar PMID:28492532
- IL1B: ISO PMID:23251531
- IL1RAPL1: IAGP from ClinVar PMID:25741868
- IQSEC2: IAGP from ClinVar PMID:25741868
- IRF2BPL: IAGP from ClinVar PMID:25741868
- ITPA: IAGP from ClinVar PMID:26224535
- ITPR1: IAGP from ClinVar PMID:12824425
- JMJD1C: IAGP from ClinVar PMID:28492532
- KANSL1: IAGP from ClinVar PMID:25741868; IAGP from ClinVar PMID:28492532
- KAT6A: IAGP from ClinVar PMID:17374998
- KAT6B: IAGP from ClinVar PMID:25741868
- KBTBD13: IAGP from ClinVar PMID:28492532
- KCNA2: IAGP from ClinVar PMID:28492532
- KCNC1: IAGP from ClinVar PMID:25401298
- KCNJ10: IAGP from ClinVar PMID:19289823
- KCNJ11: IAGP from ClinVar PMID:25741868
- KCNQ1 (potassium voltage-gated channel subfamily Q member 1): IAGP from ClinVar PMID:15466642; IAGP from ClinVar PMID:25741868
- KCNQ2: IAGP from ClinVar PMID:25741868
- KCNQ3: IAGP from ClinVar PMID:28492532
- KCNT1: IAGP from ClinVar PMID:25741868
- KCNV2: IAGP from ClinVar PMID:28492532
- KDM3B: IAGP from ClinVar PMID:25741868
- KDM5B: IAGP from ClinVar PMID:28492532
- KDM5C: IAGP from ClinVar; IAGP from ClinVar PMID:25741868; IAGP from ClinVar PMID:28492532
- KDM6A (lysine demethylase 6A): IAGP from ClinVar PMID:23076834
- KIAA0586: IAGP from ClinVar PMID:25741868
- KIF11: IAGP from ClinVar PMID:22284827
- KIF1A: IAGP from ClinVar PMID:25265257; IAGP from ClinVar PMID:25741868; IAGP from ClinVar PMID:28492532
- KIF5A: IAGP from ClinVar PMID:15452312
- KMT2A: IAGP from ClinVar PMID:25741868
- KMT2D: IAGP from ClinVar PMID:25741868
- KMT5B: IAGP from ClinVar PMID:25741868
- KRAS: IAGP from ClinVar PMID:25741868
- KYNU: IAGP from ClinVar PMID:25741868
- L1CAM: IAGP from ClinVar PMID:10797421
- LAMA2: IAGP from ClinVar PMID:25741868
- LIAS: IAGP from ClinVar PMID:25741868
- LMBRD1 (LMBR1 domain containing 1): IAGP from ClinVar PMID:25047945
- LRRC56: IAGP from ClinVar PMID:28492532
- LRSAM1: IAGP from ClinVar PMID:25741868
- LZTS1: IAGP from ClinVar PMID:28492532
- MACF1: IAGP from ClinVar; IAGP from ClinVar PMID:25741868
- MAP2K1: IAGP from ClinVar PMID:25741868
- MAP2K2: IAGP from ClinVar PMID:16439621
- MAPT: IAGP from ClinVar; IAGP from ClinVar PMID:10202939
- MARS1: IAGP from ClinVar PMID:24103465
- MBOAT7 (membrane bound acylglycerophosphatidylinositol O-acyltransferase MBOAT7): IAGP from ClinVar PMID:25741868
- MCPH1: IAGP from ClinVar PMID:28492532
- MECP2: IAGP from ClinVar PMID:11055898; IAGP from ClinVar PMID:25741868
- MECR: IAGP from ClinVar PMID:17576681; IAGP from ClinVar PMID:25741868
- MED12: IAGP from ClinVar PMID:25741868; IAGP from ClinVar PMID:28492532
- MED13: IAGP from ClinVar PMID:25741868
- MEFV: IAGP from ClinVar PMID:10090880
- MICU1: IAGP from ClinVar PMID:25741868
- MIR140: EXP from CTD PMID:32062618; ISO PMID:35248684
- MLYCD: IAGP from ClinVar PMID:28492532
- MPI: IAGP from ClinVar PMID:28492532
- MPO: IAGP from ClinVar PMID:15108282
- MRPL3: IAGP from ClinVar PMID:28492532
- MRTFB: IAGP from ClinVar PMID:25741868
- MSL3: IAGP from ClinVar PMID:25741868
- MSTO1: IAGP from ClinVar PMID:25741868
- MT-ATP6 (mitochondrially encoded ATP synthase 6): IAGP from ClinVar; IAGP from ClinVar PMID:25741868
- MT-CO1: IAGP from ClinVar PMID:15647368
- MT-ND1: IAGP from ClinVar PMID:25741868
- MT-ND6: IAGP from ClinVar PMID:25741868
- MT-TA: IAGP from ClinVar PMID:31965079
- MT-TH: IAGP from ClinVar PMID:31965079
- MT-TL1: IAGP from ClinVar PMID:10799437
- MT-TT: IAGP from ClinVar PMID:31965079
- MT-TV: IAGP from ClinVar PMID:31965079
- MT-TY (mitochondrially encoded tRNA tyrosine): IAGP from ClinVar PMID:11071502
- MTHFR: IAGP from ClinVar PMID:25741868
- MTOR: IAGP from ClinVar PMID:23636326
- MYCN: IAGP from ClinVar PMID:25741868
- MYLK: IAGP from ClinVar PMID:25741868
- MYO18B: IAGP from ClinVar PMID:28492532
- MYO7A: IAGP from ClinVar PMID:15121790
- MYT1L: IAGP from ClinVar; IAGP from ClinVar PMID:25741868
- NAA15: IAGP from ClinVar PMID:25741868
- NADK2: IAGP from ClinVar PMID:28492532
- NAGLU: IAGP from ClinVar PMID:20040070
- NALCN: IAGP from ClinVar PMID:25741868; IAGP from ClinVar PMID:28492532
- NDUFAF7: IAGP from ClinVar PMID:25741868
- NECTIN2: EXP from CTD PMID:30503753
- NECTIN4: IAGP from ClinVar PMID:28492532
- NEXMIF: IAGP from ClinVar PMID:28492532
- NF1: IAGP from ClinVar PMID:10336779
- NLRP3: IAGP from ClinVar PMID:11687797
- NMNAT1: IAGP from ClinVar PMID:24940029
- NOTCH1: IAGP from ClinVar PMID:25741868
- NOTCH3: IAGP from ClinVar PMID:10712431; IAGP from ClinVar PMID:11102981; IAGP from ClinVar PMID:24086431; 1 more
- NPC1: IAGP from ClinVar PMID:10521290; IAGP from ClinVar PMID:12401890
- NPR2: IAGP from ClinVar PMID:28492532
- NRAS: IAGP from ClinVar PMID:25741868
- NRXN1: IAGP from ClinVar PMID:25741868
- NRXN3: IAGP from ClinVar; IAGP from ClinVar PMID:25741868
- NTRK1: IAGP from ClinVar PMID:25741868
- NUDT2: IAGP from ClinVar PMID:25741868
- NUS1: IAGP from ClinVar PMID:25741868
- OPA3: IAGP from ClinVar PMID:25741868
- ORC1: IAGP from ClinVar PMID:25741868
- PACS1: IAGP from ClinVar PMID:28492532
- PAFAH1B1: IAGP from ClinVar; IAGP from ClinVar PMID:11115846
- PAK1: IAGP from ClinVar PMID:25741868
- PCCB: IAGP from ClinVar PMID:28492532
- PCNT: IAGP from ClinVar PMID:28492532
- PEX6: IAGP from ClinVar PMID:19877282; IAGP from ClinVar PMID:28492532
- PFKM: IAGP from ClinVar PMID:25741868
- PHACTR1: IAGP from ClinVar PMID:25741868
- PHGDH: IAGP from ClinVar PMID:14645240
- PHIP: IAGP from ClinVar PMID:16199547
- PICALM: EXP from CTD PMID:30503753
- PIGO: IAGP from ClinVar PMID:28492532
- PIK3CD: IAGP from ClinVar PMID:28492532
- PIK3R2: IAGP from ClinVar PMID:28492532
- PITRM1: IAGP from ClinVar PMID:25741868
- PKHD1: IAGP from ClinVar PMID:25741868
- PLA2G6: IAGP from ClinVar PMID:16783378
- PLEC: IAGP from ClinVar PMID:25741868
- PLEKHG5: IAGP from ClinVar PMID:28492532
- PNKP: IAGP from ClinVar PMID:25741868
- PNPO: IAGP from ClinVar PMID:17216302
- PNPT1: IAGP from ClinVar PMID:24088041
- POLE: IAGP from ClinVar PMID:28492532
- POLG: IAGP from ClinVar; IAGP from ClinVar PMID:11431686; IAGP from ClinVar PMID:12210792; 4 more
- POLR3A: IAGP from ClinVar PMID:25741868
- POLR3B: IAGP from ClinVar; IAGP from ClinVar PMID:22036172
- PPA2: IAGP from ClinVar PMID:25741868
- PPFIBP1: IAGP from ClinVar PMID:25741868
- PPP1R3F: IAGP from ClinVar PMID:25741868
- PPP1R9B: ISO PMID:24069387
- PPP2R1A (protein phosphatase 2 scaffold subunit Aalpha): IAGP from ClinVar PMID:28492532
- PRKAR1A: IAGP from ClinVar PMID:21651393; IAGP from ClinVar PMID:25741868
- PRMT7: IAGP from ClinVar PMID:25741868
- PSEN1: IAGP from ClinVar; IAGP from ClinVar PMID:10441572
- PTCH1: IAGP from ClinVar PMID:25637381
- PTGER2: treatment, ISO PMID:27477533
- PUF60: IAGP from ClinVar; IAGP from ClinVar PMID:25741868
- PYROXD1: IAGP from ClinVar PMID:28492532
- RBBP5: IAGP from ClinVar PMID:25741868
- RERE: IAGP from ClinVar PMID:25741868
- RFX7: IAGP from ClinVar PMID:25741868
- RLBP1: IAGP from ClinVar PMID:11453974
- ROCK1: IAGP from ClinVar PMID:25741868
- RPGRIP1L: IAGP from ClinVar PMID:28492532
- RPS6KA3: IAGP from ClinVar PMID:25741868
- RSPH4A: IAGP from ClinVar PMID:16199547
- RUSC2: IAGP from ClinVar PMID:25741868
- RYR1: IAGP from ClinVar PMID:22473935; IAGP from ClinVar PMID:25741868
- RYR3: IAGP from ClinVar; IAGP from ClinVar PMID:25741868; IAGP from ClinVar PMID:28492532
- SACS: IAGP from ClinVar PMID:19779133
- SATB2: IAGP from ClinVar PMID:25356970; IAGP from ClinVar PMID:25741868
- SBDS: IAGP from ClinVar PMID:12496757
- SCAF4: IAGP from ClinVar PMID:25741868
- SCN11A: IAGP from ClinVar PMID:28492532
- SCN2A: IAGP from ClinVar PMID:18414213
- SCN4A: IAGP from ClinVar PMID:1310898
- SCN5A: IAGP from ClinVar PMID:12106943
- SCN8A: IAGP from ClinVar; IAGP from ClinVar PMID:25741868
- SCN9A: IAGP from ClinVar PMID:16199547
- SCNN1B: IAGP from ClinVar PMID:25741868
- SDHA: IAGP from ClinVar PMID:28492532
- SETX: IAGP from ClinVar PMID:28492532
- SGSH (N-sulfoglucosamine sulfohydrolase): IAGP from ClinVar PMID:25741868
- SHANK3: IAGP from ClinVar PMID:25188300; IAGP from ClinVar PMID:25741868
- SLC18A2: IAGP from ClinVar PMID:25741868
- SLC19A2: IAGP from ClinVar PMID:25741868
- SLC25A12: IAGP from ClinVar PMID:28492532
- SLC2A1: IAGP from ClinVar PMID:25741868
- SLC39A13: IAGP from ClinVar PMID:28492532
- SLC6A1: IAGP from ClinVar; IAGP from ClinVar PMID:22495306; IAGP from ClinVar PMID:25741868; 2 more
- SLC6A8: IAGP from ClinVar PMID:25741868
- SMAD3: IAGP from ClinVar PMID:25741868
- SMC1A: IAGP from ClinVar PMID:17273969; IAGP from ClinVar PMID:25741868
- SMPD1: IAGP from ClinVar PMID:12369017
- SNAP25: IAGP from ClinVar PMID:25741868
- SNX14: IAGP from ClinVar; IAGP from ClinVar PMID:25439728
- SORL1: EXP from CTD PMID:30503753
- SOS1: IAGP from ClinVar PMID:25741868
- SPART (spartin): IAGP from ClinVar PMID:18413476
- SPG11: IAGP from ClinVar PMID:19105190; IAGP from ClinVar PMID:19194956; IAGP from ClinVar PMID:25741868
- SPG7: IAGP from ClinVar PMID:16534102; IAGP from ClinVar PMID:18799786; IAGP from ClinVar PMID:21623769
- SPOP: IAGP from ClinVar PMID:25741868
- ST3GAL5: IAGP from ClinVar PMID:28492532
- STK11: IAGP from ClinVar PMID:25741868
- STK4 (serine/threonine kinase 4): IAGP from ClinVar PMID:22174160
- STRA6: IAGP from ClinVar PMID:19839040
- STUB1 (STIP1 homology and U-box containing protein 1): IAGP from ClinVar PMID:10330192; IAGP from ClinVar PMID:25741868
- STXBP1: IAGP from ClinVar PMID:18414213; IAGP from ClinVar PMID:19557857; IAGP from ClinVar PMID:25741868; 1 more
- SUCLG2: IAGP from ClinVar PMID:28492532
- SYN1 (synapsin I): IAGP from ClinVar PMID:25741868
- SYNJ1: IAGP from ClinVar PMID:28492532
- SZT2: IAGP from ClinVar PMID:28492532
- TAFA2: EXP from CTD PMID:29339520
- TAFAZZIN: IAGP from ClinVar PMID:25741868
- TANC2: IAGP from ClinVar; IAGP from ClinVar PMID:25741868
- TARDBP: IEP PMID:21865887
- TARS2: IAGP from ClinVar; IAGP from ClinVar PMID:25741868
- TBR1: IAGP from ClinVar PMID:25741868
- TBX1: IAGP from ClinVar PMID:28492532
- TCAP: IAGP from ClinVar PMID:23861362
- TCF20: IAGP from ClinVar PMID:25741868
- TCF4: IAGP from ClinVar; IAGP from ClinVar PMID:25741868
- TERT: IAGP from ClinVar PMID:17460043; IAGP from ClinVar PMID:28492532
- THAP1: IAGP from ClinVar PMID:25741868
- TLK2: IAGP from ClinVar PMID:25741868; IAGP from ClinVar PMID:28492532
- TMC1: IAGP from ClinVar PMID:24033266
- TMEM126B: IAGP from ClinVar PMID:25741868
- TNFRSF13B: IAGP from ClinVar PMID:17697196
- TNXB (tenascin XB): IAGP from ClinVar PMID:25741868
- TPK1 (thiamin pyrophosphokinase 1): IAGP from ClinVar PMID:25741868
- TPP1 (tripeptidyl peptidase 1): IAGP from ClinVar PMID:11339651; IAGP from ClinVar PMID:28492532
- TRAF3: IAGP from ClinVar PMID:28492532
- TRAPPC9: IAGP from ClinVar PMID:25741868
- TRIO: IAGP from ClinVar; IAGP from ClinVar PMID:25741868
- TRIOBP: IAGP from ClinVar; IAGP from ClinVar PMID:24033266
- TRNT1: IAGP from ClinVar PMID:28492532
- TRPA1: treatment, ISO PMID:33136229
- TRPM3: IAGP from ClinVar PMID:25741868
- TSC2: IAGP from ClinVar PMID:25741868
- TSPEAR: IAGP from ClinVar PMID:24033266
- TTC21B: IAGP from ClinVar PMID:21258341
- TUBB: IAGP from ClinVar PMID:25741868
- TUBB4A: IAGP from ClinVar PMID:22791712; IAGP from ClinVar PMID:24785942; IAGP from ClinVar PMID:25741868
- UBE2A (ubiquitin conjugating enzyme E2 A): IAGP from ClinVar PMID:25741868
- UBE3A: IAGP from ClinVar PMID:11748306
- USH2A: IAGP from ClinVar PMID:10729113
- USP9X: IAGP from ClinVar PMID:28492532
- VPS13A: IAGP from ClinVar PMID:25741868
- VPS33B: IAGP from ClinVar PMID:15052268
- VRK1: IAGP from ClinVar PMID:19646678
- WAC: IAGP from ClinVar PMID:25741868
- WWOX: IAGP from ClinVar PMID:28492532
- YARS2 (tyrosyl-tRNA synthetase 2): IAGP from ClinVar PMID:25741868
- YWHAE: IAGP from ClinVar PMID:25741868
- ZBTB20: IAGP from ClinVar PMID:25741868
- ZMYND11: IAGP from ClinVar PMID:25217958; IAGP from ClinVar PMID:25741868
- ZSWIM6: IAGP from ClinVar PMID:28492532

Genes annotated directly: IAGP from ClinVar (79):
- MYPN (myopalladin)
- LTBP4 (latent transforming growth factor beta binding protein 4)
- CHD8 (chromodomain helicase DNA binding protein 8)
- SCN1A (sodium voltage-gated channel alpha subunit 1)
- MFN1 (mitofusin 1)
- PRKCE (protein kinase C epsilon)
- MT-CYB (mitochondrially encoded cytochrome b)
- CHD3 (chromodomain helicase DNA binding protein 3)
- DDX11 (DEAD/H-box helicase 11)
- DYRK1A (dual specificity tyrosine phosphorylation regulated kinase 1A)
- SLC6A2 (solute carrier family 6 member 2)
- SETD1B (SET domain containing 1B, histone lysine methyltransferase)
- IFIH1 (interferon induced with helicase C domain 1)
- SYNE4 (spectrin repeat containing nuclear envelope family member 4)
- SYT12 (synaptotagmin 12)
- LRP5 (LDL receptor related protein 5)
- SMS (spermine synthase)
- PLXNA3 (plexin A3)
- EEF1A2 (eukaryotic translation elongation factor 1 alpha 2)
- ABCD1 (ATP binding cassette subfamily D member 1)
- DEAF1 (DEAF1 transcription factor)
- MYH9 (myosin heavy chain 9)
- ADRA2B (adrenoceptor alpha 2B)
- TCOF1 (treacle ribosome biogenesis factor 1)
- BRWD3 (bromodomain and WD repeat domain containing 3)
- CSNK2B (casein kinase 2 beta)
- PC (pyruvate carboxylase)
- SPTAN1 (spectrin alpha, non-erythrocytic 1)
- MANBA (mannosidase beta)
- POMT2 (protein O-mannosyltransferase 2)
- PSEN2 (presenilin 2)
- GRIN2D (glutamate ionotropic receptor NMDA type subunit 2D)
- RPS23 (ribosomal protein S23)
- HIVEP2 (HIVEP zinc finger 2)
- BRPF1 (bromodomain and PHD finger containing 1)
- TUBB2A (tubulin beta 2A class IIa)
- NONO (non-POU domain containing octamer binding)
- COG4 (component of oligomeric golgi complex 4)
- WASF1 (WASP family member 1)
- SNCA (synuclein alpha)
- ZNF711 (ZFX family zinc finger ZNF711)
- ZNF469 (zinc finger protein 469)
- SCAPER (S-phase cyclin A associated protein in the ER)
- ELP2 (elongator acetyltransferase complex subunit 2)
- KMT2B (lysine methyltransferase 2B)
- PHF8 (PHD finger protein 8)
- GPR85 (G protein-coupled receptor 85)
- CREBBP (CREB binding lysine acetyltransferase)
- MYO9A (myosin IXA)
- WDR81 (WD repeat domain 81)
- ANK3 (ankyrin 3)
- NFIB (nuclear factor I B)
- NSD1 (nuclear receptor binding SET domain protein 1)
- TPM2 (tropomyosin 2)
- USP7 (ubiquitin specific peptidase 7)
- SON (SON DNA and RNA binding protein)
- RAD54L2 (RAD54 like 2)
- NDUFA12 (NADH:ubiquinone oxidoreductase subunit A12)
- QRICH1 (glutamine rich 1)
- PNPLA3 (patatin like domain 3, 1-acylglycerol-3-phosphate O-acyltransferase)
- HSPB1 (heat shock protein family B (small) member 1)
- ZNF292 (zinc finger protein 292)
- OPHN1 (oligophrenin 1)
- CTSF (cathepsin F)
- OXA1L (OXA1L mitochondrial inner membrane insertase)
- LRPPRC (leucine rich pentatricopeptide repeat containing)
- LAMA1 (laminin subunit alpha 1)
- MT-CO2 (mitochondrially encoded cytochrome c oxidase II)
- SIRT5 (sirtuin 5)
- DHX29 (DExH-box helicase 29)
- ATP2B1 (ATPase plasma membrane Ca2+ transporting 1)
- CUL4B (cullin 4B)
- AFG3L2 (AFG3 like matrix AAA peptidase subunit 2)
- ELP4 (elongator acetyltransferase complex subunit 4)
- ACTB (actin beta)
- GFAP (glial fibrillary acidic protein)
- NPRL3 (NPR3 like, GATOR1 complex subunit)
- PIGL (phosphatidylinositol glycan anchor biosynthesis class L)
- VPS13B (vacuolar protein sorting 13 homolog B)

Further genes annotated to more specific terms (9):
- AGER (advanced glycosylation end-product specific receptor)
- AGXT2 (alanine--glyoxylate aminotransferase 2)
- ANKK1 (ankyrin repeat and kinase domain containing 1)
- GJC2 (gap junction protein gamma 2)
- HMGB1 (high mobility group box 1)
- NEFL (neurofilament light chain)
- RBCK1 (RANBP2-type and C3HC4-type zinc finger containing 1)
- RELA (RELA proto-oncogene, NF-kB subunit)
- SLC6A3 (solute carrier family 6 member 3)

Disease: Cognitive Dysfunction
Diminished or impaired mental and/or intellectual function.
Identifier: DOID:9002775
Synonyms: Cognitive Decline; cognitive declines; Cognitive Dysfunctions; Cognitive Impairment; Cognitive Impairments; Mental Deterioration
Parent terms: is a cognitive disorder
Child terms with annotated genes: mild cognitive impairment (7); Chemotherapy-Related Cognitive Impairment (4); Progressive Psychomotor Deterioration (2)
